Organism: Homo sapiens
Source: Harmonizome dataset GeneRIF Biological Term Annotations
Set type: biological term
Association: gene-biological term associations from literature-supported statements describing functions of genes
Measurement: association by literature curation

Genes (21):
LEP CCBE1 CD2 IFNB1 P2RX7 RIGI IL31 DICER1 IMPACT PMM2 IFIH1 IDO1 TIA1 IGFBP3 CYTH2 NLRP3 TIAL1 SCFV TBK1 IRF3 TPT1

Gene set: nonimmune
